# NAC017 (AT1G34190)

Organism: Arabidopsis thaliana
Source: AGRIS AtRegNet

Unconfirmed direct targets, activated, PMID 25265867 (1):
- VND7 (vascular related NAC-domain protein 7)
